Organism: Pseudomonas aeruginosa PAO1
Source: Gene Ontology annotations
Aspect: molecular function
Evidence codes: IBA biological aspect of ancestor; IDA direct assay; IEA electronic annotation; ISS sequence or structural similarity

Genes annotated directly (6):
- PA4866 (hypothetical protein): enables, IEA; ISS; IBA
- PA3944 (hypothetical protein): enables, IDA PMID:23184347; IEA
- PA2578 (acetyltransferase): enables, IDA PMID:23184347; IEA; IBA
- PA2271 (acetyltransferase): enables, IDA PMID:23184347; IEA; IBA
- PA5475 (hypothetical protein): enables, IDA PMID:23184347; IEA; IBA
- PA0011 (lipid A biosynthesis lauroyl acyltransferase): enables, IDA PMID:26223882

Genes annotated directly: enables, IEA (52):
fabF1, PA1428, PA3589, metXS, plsB, PA3127, rimI, PA1472, PA0478, PA4863, PA0115, PA5458, PA1016, PA3248, PA4166, PA5238, lpxD, gcp, pslL, pcaF, PA2631, rimJ, argA, PA0249, fadA,
PA1377, PA5433, PA2553, PA5144, plsX, PA2544, PA1736, PA4794, atoB, PA2940, PA3368, PA5432, PA3270, PA2455, fabB, PA3460, PA3945, PA3157, PA1885, PA4338, PA3454, PA4114, PA3925, lnt, fabF2,
PA5174, PA4785

Genes annotated directly: enables, IEA; IBA (6):
PA0483, PA0711, PA1062, PA1943, PA4026, PA4534

Further genes annotated to more specific terms (44):
aceF, aruF, aruG, bioF, bkdB, cat, cdhC, cysE, dapD, fabD, fabH, glmU, lasI, leuA, lipB, lptA, lpxA, PA0214, PA0358, PA0581, PA0812, PA1125, PA1197, PA1749, PA2105,
PA2537, PA3242, PA3267, PA3286, PA3302, PA3853, PA4286, PA4350, PA4351, PA4788, PA4827, PA4978, pauA, pqsC, pqsD, pta, rhlI, sucB, wbpD

GO term: acyltransferase activity, transferring groups other than amino-acyl groups
Catalysis of the transfer of an acyl group, other than amino-acyl, from one compound (donor) to another (acceptor).
Identifier: GO:0016747
Synonyms: transferase activity, transferring acyl groups other than amino-acyl groups
Parent terms: is a acyltransferase activity
Child terms with annotated genes: acetyl-CoA C-acyltransferase activity (12); fatty acid synthase activity (2); 3-oxoacyl-[acyl-carrier-protein] synthase activity (8); glycerol-3-phosphate O-acyltransferase activity (1); 8-amino-7-oxononanoate synthase activity (1); acyl-[acyl-carrier-protein]-UDP-N-acetylglucosamine O-acyltransferase activity (1); Kdo2-lipid IVA acyltransferase activity (1); acetyltransferase activity (51); acylglycerol O-acyltransferase activity (5); serine O-acyltransferase activity (2); malonyltransferase activity (2); succinyltransferase activity (5); beta-ketoacyl-acyl-carrier-protein synthase III activity (3); lipoyl(octanoyl) transferase activity (2); 3-keto-5-aminohexanoate cleavage activity (2); dihydrolipoamide branched chain acyltransferase activity (1); acyl-phosphate glycerol-3-phosphate acyltransferase activity (1); ornithine-acyl [acyl carrier protein] N-acyltransferase activity (1); phosphate:acyl-[acyl carrier protein] acyltransferase activity (1); N-acyl homoserine lactone synthase activity (2); tRNA N(6)-L-threonylcarbamoyladenine synthase activity (1); beta-ketodecanoyl-[acyl-carrier-protein] synthase activity (1); lysophospholipid acyltransferase activity (5); UDP-3-O-[(3R)-3-hydroxyacyl]-glucosamine N-acyltransferase activity (1); protein N-acyltransferase activity (9); NAD-dependent protein lysine deacylase activity (2)
